regulation of response to drug
Macaca mulatta, Gene Ontology annotations

Any process that modulates the frequency, rate or extent of response to drug.

Identifier: GO:2001023
Parent terms: is a regulation of response to stimulus
Regulates: regulates response to xenobiotic stimulus
Child terms with annotated genes: regulation of cellular response to drug (1)
Aspect: biological process
Evidence codes: IEA electronic annotation

Genes annotated directly (1):
- C1H1orf115 (chromosome 1 C1orf115 homolog): involved in, IEA

Further genes annotated to more specific terms (1):
- PON3 (paraoxonase 3)
